# SP2 (Sp2 transcription factor) (part 5 of 6)

Organism: Homo sapiens
Source: GTRD 20.06
Method: at least one ChIP-seq meta-cluster of the factor in the promoter, -1000 to +100 bp from the transcription start site

Bound genes, continued:
P4HB, P4HTM, PA2G4, PAAF1, PABIR1, PABIR2, PABIR3, PABPC1, PABPC1L, PABPC4, PABPN1, PACC1, PACRG, PACRGL, PACS1, PACS2, PACSIN1, PACSIN2, PACSIN3, PADI2, PADI3, PAEPP1, PAF1, PAFAH1B1, PAFAH1B2,
PAFAH1B3, PAFAH2, PAG1, PAGR1, PAICS, PAIP1, PAIP2, PAIP2B, PAK1, PAK1IP1, PAK2, PAK3, PAK4, PAK5, PALB2, PALD1, PALLD, PALM, PALM3, PALS1, PALS2, PAM, PAM16, PAMR1, PAN2,
PAN3, PANK1, PANK1-AS1, PANK2, PANK3, PANK4, PANO1, PANX1, PANX2, PAOX, PAPLN, PAPOLA, PAPOLG, PAPSS1, PAPSS2, PAQR3, PAQR4, PAQR5, PAQR5-DT, PAQR6, PAQR8, PAQR9, PAQR9-AS1, PARAIL, PARD3,
PARD3B, PARD6A, PARD6B, PARD6G, PARD6G-AS1, PARG, PARGP1, PARK7, PARL, PARN, PARP1, PARP10, PARP11, PARP14, PARP16, PARP2, PARP3, PARP4, PARP6, PARP8, PARP9, PARPBP, PARS2, PARVA, PASK,
PATJ, PATL1, PATL1-DT, PATL2, PATZ1, PAWR, PAWRP1, PAX2, PAX3, PAX6, PAX9, PAXBP1, PAXBP1-AS1, PAXIP1, PAXIP1-DT, PBDC1, PBK, PBLD, PBRM1, PBX1, PBX2, PBX3, PBX4, PBXIP1, PC,
PCAT19, PCBD1, PCBD2, PCBP1, PCBP1-AS1, PCBP2, PCBP3, PCBP4, PCCA, PCCB, PCDH1, PCDH10, PCDH10-DT, PCDH18, PCDH19, PCDH7, PCDH8, PCDH9, PCDHAC1, PCDHAC2, PCDHGC3, PCED1A, PCF11, PCGF1, PCGF2,
PCGF3, PCGF3-AS1, PCGF5, PCGF6, PCID2, PCIF1, PCK1, PCK2, PCLAF, PCLO, PCM1, PCMT1, PCMTD1, PCMTD2, PCNA, PCNP, PCNT, PCNX1, PCNX2, PCNX3, PCNX4, PCNX4-DT, PCOLCE, PCOLCE-AS1, PCOLCE2,
PCOTH, PCP4L1, PCSK2, PCSK4, PCSK5, PCSK6, PCSK6-AS1, PCSK7, PCTP, PCYOX1, PCYOX1L, PCYT1A, PCYT2, PDAP1, PDCD1, PDCD10, PDCD11, PDCD2, PDCD2L, PDCD4, PDCD5, PDCD6, PDCD6IP, PDCD6IPP2, PDCD7,
PDCL, PDCL3, PDE11A, PDE1B, PDE3A, PDE3B, PDE4A, PDE4C, PDE4D, PDE4D-AS1, PDE4DIP, PDE4DIPP6, PDE5A, PDE6D, PDE7A, PDE7B, PDE8A, PDE8B, PDE9A, PDF, PDGFA, PDGFA-DT, PDGFB, PDGFC, PDGFD,
PDGFRB, PDHA1, PDHB, PDHX, PDIA3, PDIA4, PDIA5, PDIA6, PDIK1L, PDK1, PDK2, PDK3, PDK4, PDLIM1, PDLIM3, PDLIM4, PDLIM5, PDLIM7, PDP1, PDP2, PDPK1, PDPN, PDPR, PDPR2P, PDRG1,
PDS5A, PDS5B, PDSS1, PDSS2, PDX1, PDXDC1, PDXDC2P, PDXDC2P-NPIPB14P, PDXK, PDXP, PDXP-DT, PDZD11, PDZD2, PDZD4, PDZD7, PDZD8, PEA15, PEAK1, PEAK3, PEBP4, PECR, PEDS1, PEDS1-UBE2V1, PEF1, PEG10,
PEG13, PELI1, PELI2, PELI3, PELO, PELO-AS1, PELP1, PELP1-DT, PEMT, PEPD, PER1, PER2, PER3, PERM1, PERP, PES1, PET100, PEX1, PEX10, PEX11A, PEX11B, PEX11G, PEX12, PEX13, PEX14,
PEX16, PEX19, PEX2, PEX26, PEX3, PEX39, PEX5, PEX6, PEX7, PFAS, PFDN2, PFDN5, PFDN6, PFKFB2, PFKFB3, PFKFB3-AS1, PFKFB4, PFKL, PFKM, PFKP, PFN1, PFN2, PFN4, PGAM1, PGAM5,
PGAP1, PGAP2, PGAP3, PGAP4, PGAP6, PGBD1, PGBD2, PGBD4, PGBD5, PGD, PGF, PGGHG, PGGT1B, PGK1, PGK2, PGLS, PGLS-DT, PGLYRP2, PGM1, PGM2, PGM2L1, PGM3, PGM5, PGM5P2, PGP,
PGPEP1, PGR, PGRMC1, PGRMC2, PGS1, PHACTR2, PHACTR3, PHACTR4, PHAF1, PHAX, PHB1, PHB2, PHC1, PHC2, PHC3, PHETA1, PHF1, PHF10, PHF11, PHF12, PHF13, PHF14, PHF19, PHF2, PHF20,
PHF20L1, PHF21A, PHF21B, PHF23, PHF24, PHF3, PHF5A, PHF6, PHF7, PHF8, PHGDH, PHIP, PHKA1, PHKA2, PHKB, PHKG2, PHLDA1, PHLDA2, PHLDA3, PHLDB1, PHLDB2, PHLDB3, PHLPP1, PHLPP2, PHOSPHO1,
PHOSPHO2, PHPT1, PHRF1, PHTF1, PHTF2, PHYH, PHYHD1, PHYHIP, PHYKPL, PI4K2A, PI4K2B, PI4KA, PI4KB, PIANP, PIAS1, PIAS2, PIAS3, PIAS4, PIBF1, PICALM, PICART1, PICK1, PIDD1, PIERCE1, PIERCE2,
PIEZO1, PIEZO2, PIF1, PIGA, PIGB, PIGBOS1, PIGC, PIGF, PIGG, PIGH, PIGL, PIGM, PIGN, PIGO, PIGO-AS1, PIGP, PIGQ, PIGS, PIGT, PIGU, PIGV, PIGW, PIGX, PIGZ, PIH1D1,
PIH1D2, PIK3AP1, PIK3C2A, PIK3C2B, PIK3C3, PIK3CA, PIK3CA-DT, PIK3CB, PIK3CD, PIK3CD-AS2, PIK3IP1, PIK3R1, PIK3R2, PIK3R3, PIK3R4, PIK3R5, PIK3R5-DT, PIKFYVE, PILRA, PIM1, PIM2, PIM3, PIMREG, PIN1, PIN1-DT,
PIN4, PINK1, PINX1, PIP4K2A, PIP4K2B, PIP4K2C, PIP4P1, PIP4P2, PIP5K1A, PIP5K1B, PIP5K1C, PIP5KL1, PIPOX, PIR, PISD, PITPNA, PITPNA-AS1, PITPNB, PITPNC1, PITPNM1, PITPNM2, PITPNM3, PITRM1, PITX1, PITX1-AS1,
PITX2, PITX3, PIWIL2, PIWIL4, PJA1, PJA2, PJVK, PKD1, PKD1P6, PKD2, PKDCC, PKHD1, PKIB, PKIG, PKM, PKMYT1, PKN1, PKN2, PKN3, PKNOX1, PKNOX2, PKNOX2-DT, PKP2, PKP3, PKP4,
PLA2G12A, PLA2G15, PLA2G3, PLA2G4E-AS1, PLA2G6, PLA2G7, PLAA, PLAAT1, PLAAT3, PLAC8, PLAG1, PLAGL1, PLAGL2, PLAT, PLAU, PLAUR, PLBD2, PLCB3, PLCB4, PLCD1, PLCD3, PLCG1, PLCG1-AS1, PLCH2, PLCL1,
PLCL2, PLCXD1, PLCXD2, PLD1, PLD2, PLD3, PLD5, PLD6, PLEC, PLEKHA2, PLEKHA3, PLEKHA4, PLEKHA5, PLEKHA6, PLEKHA7, PLEKHA8, PLEKHA8P1, PLEKHB1, PLEKHB2, PLEKHD1, PLEKHF1, PLEKHF2, PLEKHG1, PLEKHG2, PLEKHG3,
PLEKHG4, PLEKHG4B, PLEKHG5, PLEKHG6, PLEKHH1, PLEKHH2, PLEKHH3, PLEKHJ1, PLEKHM1, PLEKHM1P1, PLEKHM2, PLEKHM3, PLEKHN1, PLEKHO1, PLEKHO2, PLGRKT, PLIN3, PLIN5, PLK1, PLK2, PLK3, PLK4, PLLP, PLOD1, PLOD2,
PLOD3, PLP2, PLPBP, PLPP1, PLPP2, PLPP3, PLPP4, PLPP5, PLPP6, PLPPR2, PLPPR5, PLRG1, PLS1, PLS3, PLSCR1, PLSCR3, PLSCR4, PLTP, PLXDC1, PLXDC2, PLXNA2, PLXNA3, PLXNB1, PLXNB2, PLXNB3,
PLXNC1, PLXND1, PM20D2, PMAIP1, PMEL, PMEPA1, PMF1, PMF1-BGLAP, PML, PMM1, PMP22, PMPCA, PMPCB, PMS1, PMS2, PMS2CL, PMS2P3, PMS2P4, PMS2P7, PMVK, PNCK, PNISR, PNKD, PNKP, PNMA1,
PNMA2, PNMA8B, PNMT, PNN, PNN-AS1, PNO1, PNP, PNPLA2, PNPLA3, PNPLA6, PNPLA7, PNPLA8, PNPO, PNPT1, PNRC1, PNRC1-DT, PNRC2, POC1A, POC5, PODNL1, PODXL, PODXL2, POFUT1, POFUT2, POFUT3,
POFUT4, POGK, POGLUT1, POGLUT2, POGLUT3, POGZ, POLA1, POLA2, POLB, POLD1, POLD2, POLD3, POLD4, POLDIP2, POLDIP3, POLE, POLE2, POLE3, POLE4, POLG, POLG-DT, POLG2, POLH, POLI, POLK,
POLL, POLM, POLN, POLQ, POLR1A, POLR1B, POLR1C, POLR1E, POLR1G, POLR1H, POLR1HASP, POLR2B, POLR2C, POLR2D, POLR2E, POLR2F, POLR2F-AS1, POLR2G, POLR2H, POLR2I, POLR2J, POLR2J2, POLR2J2-UPK3BL1, POLR2J3-UPK3BL2, POLR2J4,
POLR2K, POLR2L, POLR2M, POLR3A, POLR3B, POLR3C, POLR3D, POLR3E, POLR3F, POLR3G, POLR3GL, POLR3H, POLR3K, POLRMT, POM121, POM121C, POMGNT1, POMK, POMP, POMT1, POMT2, PON2, POP1, POP4, POP5,
POP7, PORCN, PORCN-DT, POT1, POU2F1, POU2F2, POU3F1, POU3F2, POU3F4, POU4F2, POU5F1, POU6F1, PPA1, PPAN, PPAN-P2RY11, PPARA, PPARD, PPARG, PPARGC1A, PPARGC1B, PPAT, PPCDC, PPCS, PPDPF, PPEF1,
PPFIA1, PPFIA3, PPFIA4, PPFIBP1, PPFIBP2, PPHLN1, PPIA, PPIB, PPIC, PPID, PPIE, PPIEL, PPIF, PPIG, PPIH, PPIL1, PPIL2, PPIL3, PPIL4, PPIL6, PPIP5K2, PPL, PPM1A, PPM1B, PPM1D,
PPM1F, PPM1G, PPM1H, PPM1J, PPM1K, PPM1K-DT, PPM1L, PPM1M, PPM1N, PPME1, PPOX, PPP1CA, PPP1CB, PPP1CC, PPP1R10, PPP1R11, PPP1R12A, PPP1R12A-AS1, PPP1R12B, PPP1R12C, PPP1R13B, PPP1R13B-DT, PPP1R13L, PPP1R14A, PPP1R14B,
PPP1R14B-AS1, PPP1R14C, PPP1R15A, PPP1R15B, PPP1R16A, PPP1R16B, PPP1R18, PPP1R2, PPP1R21, PPP1R26, PPP1R26-AS1, PPP1R35, PPP1R35-AS1, PPP1R37, PPP1R3B, PPP1R3D, PPP1R3E, PPP1R3F, PPP1R3G, PPP1R7, PPP1R8, PPP1R9A, PPP1R9B, PPP2CA, PPP2CB,
PPP2R1A, PPP2R1B, PPP2R2A, PPP2R2B, PPP2R2C, PPP2R2D, PPP2R3A, PPP2R3B, PPP2R3C, PPP2R5A, PPP2R5B, PPP2R5C, PPP2R5D, PPP2R5E, PPP3CA, PPP3CA-DT, PPP3CB-AS1, PPP3CC, PPP3R1, PPP4C, PPP4R1, PPP4R2, PPP4R3A, PPP4R3B, PPP4R3B-DT,
PPP4R4, PPP5C, PPP5D1P, PPP6C, PPP6R1, PPP6R2, PPP6R3, PPT1, PPT2, PPT2-EGFL8, PPTC7, PPWD1, PQBP1, PRADC1, PRAF2, PRAG1, PRAME, PRAME-AS, PRANCR, PRC1, PRCC, PRCD, PRCP, PRDM1, PRDM10,
PRDM10-DT, PRDM11, PRDM16, PRDM16-DT, PRDM2, PRDM4, PRDM5, PRDM6, PRDM6-AS1, PRDM8, PRDM9, PRDX1, PRDX3, PRDX5, PRDX6, PREB, PRECSIT, PRELID1, PRELID2, PRELID3A, PRELID3B, PREP, PREPL, PREX1, PRH1,
PRH1-PRR4, PRICKLE1, PRICKLE2, PRICKLE3, PRIM2, PRIMA1, PRIMPOL, PRKAA1, PRKAA2, PRKAB1, PRKAB2, PRKACA, PRKACB, PRKAG1, PRKAG2, PRKAR1A, PRKAR1B, PRKAR2A, PRKAR2A-AS1, PRKAR2B, PRKCA, PRKCB, PRKCD, PRKCE, PRKCG,
PRKCH, PRKCI, PRKCQ, PRKCQ-AS1, PRKCSH, PRKCZ, PRKCZ-DT, PRKD1, PRKD2, PRKD3, PRKD3-DT, PRKDC, PRKG1, PRKG1-AS1, PRKN, PRKRA, PRKRIP1, PRMT1, PRMT2, PRMT2IP, PRMT3, PRMT5, PRMT5-DT, PRMT6, PRMT7,
PRMT8, PRMT9, PRNP, PROCA1, PROCR, PRODHLP, PROKR1, PROM1, PRORP, PRORSD1P, PROS1, PROSER1, PROSER3, PROX1, PROX1-AS1, PRP4K, PRPF18, PRPF19, PRPF3, PRPF31, PRPF38A, PRPF38B, PRPF39, PRPF39-DT, PRPF4,
PRPF40A, PRPF40B, PRPF6, PRPF8, PRPH, PRPS1, PRPS2, PRPSAP1, PRPSAP2, PRR11, PRR12, PRR13, PRR14, PRR14L, PRR15, PRR19, PRR29, PRR3, PRR35, PRR36, PRR4, PRR5, PRR5-ARHGAP8, PRR5L, PRRC1,
PRRC2A, PRRC2B, PRRC2C, PRRG1, PRRG2, PRRG4, PRRT1, PRRT2, PRRT3, PRRT3-AS1, PRRT4, PRRX2, PRSS12, PRSS16, PRSS22, PRSS23, PRSS27, PRSS30P, PRSS35, PRSS36, PRSS56, PRSS8, PRTG, PRUNE1, PRUNE2,
PRXL2A, PRXL2B, PRXL2C, PSAP, PSAT1, PSCA, PSD, PSD2, PSD2-AS1, PSD3, PSD4, PSEN1, PSEN2, PSENEN, PSIP1, PSKH1, PSMA1, PSMA2, PSMA3, PSMA3-AS1, PSMA4, PSMA5, PSMA6, PSMA7, PSMB1,
PSMB10, PSMB3, PSMB4, PSMB5, PSMB7, PSMB8, PSMB9, PSMC1, PSMC2, PSMC3, PSMC3IP, PSMC4, PSMC5, PSMC6, PSMD1, PSMD10, PSMD11, PSMD12, PSMD13, PSMD14, PSMD14-DT, PSMD2, PSMD3, PSMD4, PSMD6,
PSMD7, PSMD7-DT, PSMD8, PSMD9, PSME1, PSME2, PSME3, PSME3IP1, PSME4, PSMF1, PSMG1, PSMG2, PSMG3, PSMG3-AS1, PSMG4, PSPC1, PSPH, PSRC1, PSTK, PSTPIP1, PTAFR, PTBP1, PTBP2, PTBP3, PTCD1,
PTCD2, PTCD3, PTCH1, PTCH2, PTCSC2, PTDSS1, PTDSS2, PTEN, PTENP1, PTENP1-AS, PTER, PTF1A, PTGDS, PTGER1, PTGER2, PTGER3, PTGER4, PTGES, PTGES2, PTGES2-DT, PTGES3, PTGES3L, PTGES3L-AARSD1, PTGFRN, PTGIR,
PTGIS, PTGR1, PTGR2, PTGR3, PTGS2, PTH1R, PTHLH, PTK2, PTK2B, PTK6, PTK7, PTMA, PTMS, PTN, PTOV1, PTOV1-AS1, PTP4A1, PTP4A2, PTPA, PTPDC1, PTPMT1, PTPN1, PTPN11, PTPN12, PTPN13,
PTPN14, PTPN18, PTPN2, PTPN21, PTPN23, PTPN23-DT, PTPN3, PTPN4, PTPN5, PTPN6, PTPN7, PTPN9, PTPRA, PTPRB, PTPRCAP, PTPRD, PTPRD-AS1, PTPRE, PTPRF, PTPRG-AS1, PTPRH, PTPRJ, PTPRK, PTPRM, PTPRN,
PTPRS, PTPRU, PTRH1, PTRH2, PTRHD1, PTS, PTTG1, PTTG1IP, PUDP, PUF60, PUM1, PUM2, PUM3, PURA, PURB, PURG, PURPL, PUS1, PUS10, PUS7, PUS7L, PUSL1, PVALB, PVR, PWP1,
PWP2, PWWP2A, PWWP2B, PWWP3A, PXDC1, PXDN, PXMP2, PXMP4, PXN, PXN-AS1, PXT1, PYCR1, PYCR2, PYCR3, PYGB, PYGL, PYGM, PYGO1, PYGO2, PYM1, PYROXD1, PYROXD2, PYURF, PYY, PYY2,
QARS1, QDPR, QKI, QNG1, QPCT, QPCTL, QPRT, QRFPR, QRICH1, QRSL1, QSER1, QSOX1, QSOX2, QTGAL, QTMAN, QTRT1, QTRT2, R3HCC1, R3HCC1L, R3HDM1, R3HDM2, R3HDM2-DT, R3HDM4, RAB10, RAB11A,
RAB11B, RAB11B-AS1, RAB11FIP1, RAB11FIP2, RAB11FIP3, RAB11FIP4, RAB11FIP5, RAB12, RAB13, RAB14, RAB15, RAB18, RAB1A, RAB1B, RAB20, RAB21, RAB22A, RAB23, RAB24, RAB26, RAB27A, RAB27B, RAB28, RAB2A, RAB2B,
RAB30, RAB30-DT, RAB31, RAB32, RAB33B, RAB33B-AS1, RAB34, RAB35, RAB35-AS1, RAB36, RAB37, RAB38, RAB39A, RAB3A, RAB3B, RAB3C, RAB3D, RAB3GAP1, RAB3GAP2, RAB3IL1, RAB3IP, RAB3IP-DT, RAB40B, RAB40C, RAB43,
RAB4A, RAB4A-AS1, RAB4B, RAB5A, RAB5B, RAB5C, RAB5IF, RAB6A, RAB6B, RAB6C-AS1, RAB7A, RAB8A, RAB8B, RAB9A, RAB9B, RABAC1, RABEP1, RABEP2, RABEPK, RABGAP1, RABGAP1L, RABGAP1L-DT, RABGEF1, RABGGTA, RABIF,
RABL2A, RABL2B, RABL3, RABL6, RAC1, RAC2, RAC3, RACGAP1, RACK1, RAD1, RAD17, RAD18, RAD21, RAD21-AS1, RAD21L1, RAD23A, RAD23B, RAD50, RAD51, RAD51-AS1, RAD51AP1, RAD51AP2, RAD51B, RAD51C, RAD51D,
RAD52, RAD54B, RAD54L, RAD9A, RAD9B, RADIL, RADX, RAE1, RAET1G, RAET1K, RAF1, RAG1, RAI1, RAI14, RAI2, RALA, RALB, RALBP1, RALGAPA2, RALGAPB, RALGDS, RALGPS1, RALGPS2, RALY, RAMAC,
RAN, RANBP1, RANBP10, RANBP17, RANBP3, RANBP3-DT, RANBP3L, RANBP9, RANGAP1, RANGRF, RAP1A, RAP1B, RAP1GAP, RAP1GAP2, RAP1GDS1, RAP2A, RAP2B, RAP2C, RAP2C-AS1, RAPGEF1, RAPGEF2, RAPGEF3, RAPGEF4, RAPGEF5, RAPGEF6,
RAPH1, RARA, RARB, RARG, RARS1, RARS2, RASA1, RASA2, RASA3, RASA4, RASAL1, RASAL2, RASAL2-AS1, RASAL3, RASD1, RASD2, RASEF, RASGEF1A, RASGEF1B, RASGRF1, RASGRF2, RASGRP2, RASGRP4, RASIP1, RASL10A,
RASL10B, RASL11A, RASL11B, RASSF1, RASSF1-AS1, RASSF10, RASSF2, RASSF3, RASSF3-AS1, RASSF4, RASSF5, RASSF6, RASSF7, RASSF8, RASSF8-AS1, RAVER1, RAVER2, RB1, RB1-DT, RB1CC1, RBAK, RBAK-RBAKDN, RBBP4, RBBP5, RBBP6,
RBBP7, RBBP8, RBBP9, RBCK1, RBFA, RBFOX2, RBFOX3, RBIS, RBKS, RBL1, RBL2, RBM10, RBM11, RBM12, RBM12B, RBM12B-DT, RBM14, RBM14-RBM4, RBM15, RBM15-AS1, RBM15B, RBM17, RBM18, RBM19, RBM20,
RBM22, RBM23, RBM25, RBM27, RBM27-POU4F3, RBM28, RBM3, RBM33, RBM33-DT, RBM34, RBM38, RBM39, RBM4, RBM42, RBM45, RBM47, RBM48, RBM4B, RBM5, RBM6, RBM7, RBM8A, RBMS1, RBMS2, RBMS3,
RBMS3-AS3, RBMX, RBMX2, RBMXL1, RBP1, RBP7, RBPJ, RBPMS, RBPMS-AS1, RBPMS2, RBSN, RBX1, RC3H1, RC3H1-DT, RC3H2, RCAN1, RCAN2, RCAN2-DT, RCAN3, RCBTB1, RCBTB2, RCC1, RCC1L, RCC2, RCC2-AS1,
RCCD1, RCE1, RCHY1, RCL1, RCN1, RCN2, RCN3, RCOR1, RCOR2, RCOR3, RDH10, RDH10-AS1, RDH11, RDH13, RDH14, RDM1, RDM1P5, RDX, RECK, RECQL, RECQL4, RECQL5, REEP1, REEP2, REEP3,
REEP4, REEP5, REEP6, REL, REL-DT, RELA, RELB, RELCH, RELL1, RELL2, RELN, RELT, REM2, RENBP, REPIN1, REPS1, REPS2, RER1, RERE, RESF1, REST, RET, RETREG1, RETREG2, RETREG3,
RETSAT, REV1, REV3L, REX1BD, REXO2, REXO4, REXO5, RFC1, RFC2, RFC3, RFC4, RFC5, RFESD, RFFL, RFK, RFNG, RFPL2, RFT1, RFTN1, RFWD3, RFX1, RFX2, RFX3, RFX5, RFX5-AS1,
RFX7, RFXANK, RFXAP, RGCC, RGL1, RGL2, RGMA, RGMB, RGMB-AS1, RGP1, RGS10, RGS12, RGS14, RGS16, RGS17, RGS19, RGS2, RGS20, RGS3, RGS5, RGS7, RGS9, RGS9BP, RHBDD1, RHBDD2,
RHBDD3, RHBDF1, RHBDF2, RHBDL1, RHBDL2, RHBDL3, RHCE, RHEB, RHEBL1, RHNO1, RHOA, RHOB, RHOBTB1, RHOBTB2, RHOBTB2-AS1, RHOBTB3, RHOC, RHOF, RHOG, RHOQ, RHOT1, RHOT2, RHOV, RHOXF1P1, RHPN1,
RHPN1-AS1, RHPN2, RIBC1, RIC1, RIC8A, RIC8B, RICTOR, RIDA, RIF1, RIGI, RILP, RILPL1, RILPL2, RIMKLA, RIMKLB, RIMOC1, RIMS1, RIMS2, RIMS3, RIMS4, RIN1, RING1, RINL, RINT1, RIOK1,
RIOK2, RIOK3, RIOX1, RIOX2, RIPK1, RIPK2, RIPK4, RIPOR1, RIT1, RITA1, RLF, RLIG1, RLIM, RMC1, RMDN1, RMDN2, RMDN3, RMI1, RMI2, RMND1, RMND5A, RMND5B, RMP24, RMP64, RMRP,
RN7SK, RN7SKP114, RN7SKP175, RN7SKP276, RN7SKP91, RN7SL1, RN7SL2, RN7SL346P, RN7SL472P, RN7SL484P, RN7SL521P, RN7SL525P, RN7SL546P, RN7SL657P, RN7SL688P, RN7SL736P, RN7SL774P, RN7SL832P, RNA5S11, RNA5SP146, RNA5SP155, RNA5SP18, RNA5SP21, RNA5SP257, RNA5SP283,
RNA5SP382, RNASE4, RNASEH1, RNASEH1-DT, RNASEH2A, RNASEH2B, RNASEH2C, RNASEK, RNASEK-C17orf49, RNASEL, RNASET2, RND1, RND2, RND3, RNF10, RNF103, RNF103-CHMP3, RNF11, RNF111, RNF113A, RNF114, RNF115, RNF121, RNF122, RNF123,
RNF125, RNF126, RNF128, RNF13, RNF130, RNF135, RNF138, RNF139, RNF139-DT, RNF14, RNF141, RNF144B, RNF145, RNF146, RNF149, RNF152, RNF157, RNF157-AS1, RNF166, RNF167, RNF168, RNF169, RNF170, RNF181, RNF182,
RNF185, RNF187, RNF19A, RNF19B, RNF2, RNF20, RNF207, RNF208, RNF213, RNF213-AS1, RNF214, RNF215, RNF216, RNF216P1, RNF217, RNF217-AS1, RNF220, RNF223, RNF225, RNF227, RNF24, RNF25, RNF26, RNF31, RNF32,
RNF32-DT, RNF34, RNF38, RNF4, RNF40, RNF41, RNF43, RNF44, RNF5, RNF6, RNF7, RNF8, RNFT1, RNFT1-DT, RNFT2, RNGTT, RNH1, RNMT, RNPC3, RNPC3-DT, RNPEP, RNPEPL1, RNPS1, RNU1-1, RNU1-2,
RNU1-5P, RNU1-6P, RNU11, RNU12, RNU2-17P, RNU2-2, RNU2-37P, RNU2-4P, RNU2-58P, RNU2-63P, RNU4-1, RNU4ATAC, RNU5B-1, RNU5D-1, RNU5E-1, RNU5E-6P, RNU5F-8P, RNU6-1276P, RNU6-2, RNU6-554P, RNU6-8, RNU6-9, RNU6-92P, RNU6ATAC, RNU7-1,
RNU7-27P, RNVU1-1, RNVU1-14, RNVU1-15, RNVU1-19, RNVU1-2, RNVU1-21, RNVU1-22, RNVU1-23, RNVU1-27, RNVU1-28, RNVU1-2A, RNVU1-3, RNVU1-31, RNVU1-4, RNVU1-6, RNY1, RNY3, RO60, ROBO1, ROBO2, ROBO3, ROCK1, ROCK1P1, ROCK2,
ROGDI, ROM1, ROMO1, ROPN1L, ROR1, ROR2, RORA, RORA-AS1, RORB, ROSSALIND, RP2, RP9, RP9P, RPA1, RPA2, RPA3, RPAIN, RPAP1, RPAP2, RPAP3, RPE, RPF1, RPF2, RPGR, RPH3AL,
RPIA, RPL10, RPL10A, RPL10P15, RPL11, RPL12, RPL13, RPL13A, RPL13P5, RPL14, RPL15, RPL17, RPL17-C18orf32, RPL18, RPL18A, RPL19, RPL21, RPL21P122, RPL21P18, RPL22, RPL22L1, RPL23, RPL23A, RPL23AP5, RPL23AP7,
RPL23AP79, RPL23AP8, RPL23AP82, RPL24, RPL26, RPL26L1, RPL26L1-AS1, RPL27, RPL27A, RPL28, RPL29, RPL3, RPL30, RPL31, RPL32, RPL32P27, RPL32P3, RPL34, RPL34-DT, RPL35, RPL35A, RPL36, RPL36A, RPL36A-HNRNPH2, RPL36AL,
RPL37, RPL37A, RPL37A-DT, RPL38, RPL39, RPL39L, RPL4, RPL41, RPL5, RPL6, RPL7, RPL7A, RPL7L1, RPL7P3, RPL8, RPL9, RPLP0, RPLP1, RPLP2, RPN1, RPN2, RPP14, RPP21, RPP25, RPP25L,
RPP30, RPP38, RPP38-DT, RPP40, RPPH1, RPRD1A, RPRD1B, RPRD2, RPRM, RPRML, RPS10, RPS10-NUDT3, RPS10P6, RPS11, RPS12, RPS13, RPS14, RPS15, RPS15A, RPS16, RPS17, RPS18, RPS19, RPS19BP1, RPS2,
RPS20, RPS21, RPS21-DT, RPS23, RPS24, RPS25, RPS26, RPS27, RPS27A, RPS27L, RPS28, RPS29, RPS3, RPS3A, RPS4X, RPS4XP10, RPS4XP16, RPS5, RPS6, RPS6KA1, RPS6KA2, RPS6KA3, RPS6KA4, RPS6KA5, RPS6KA6,
RPS6KB1, RPS6KB2, RPS6KC1, RPS6KL1, RPS7, RPS8, RPS9, RPSA, RPSAP31, RPUSD1, RPUSD2, RPUSD3, RPUSD4, RRAD, RRAGA, RRAGB, RRAGC, RRAGC-DT, RRAGD, RRAS, RRBP1, RREB1, RRM1, RRM2, RRM2B,
RRN3, RRN3P1, RRP1, RRP12, RRP15, RRP36, RRP7A, RRP7BP, RRP8, RRP9, RRS1, RRS1-DT, RSAD1, RSBN1, RSBN1L, RSF1, RSL1D1, RSL24D1, RSPH1, RSPH1-DT, RSPH14, RSPH3, RSPH4A, RSPH9, RSPO3,
RSPRY1, RSRC1, RSRC2, RSRP1, RSU1, RTBDN, RTBDN-AS1, RTCA, RTEL1, RTEL1-TNFRSF6B, RTF1, RTF2, RTKN, RTKN2, RTL10, RTL5, RTL6, RTL8A, RTL8B, RTL8C, RTN1, RTN2, RTN3, RTN4, RTN4IP1,
RTN4R, RTN4RL1, RTN4RL2, RTRAF, RTTN, RUBCN, RUBCNL, RUFY1, RUFY2, RUFY3, RUMY1, RUMY2, RUMY4, RUNDC1, RUNDC3A, RUNDC3B, RUNX1T1, RUNX3, RUSC1, RUSC1-AS1, RUSC2, RUSF1, RUSF1-DT, RUVBL1, RUVBL1-AS1,
RUVBL2, RWDD1, RWDD2A, RWDD3, RWDD3-DT, RWDD4, RXFP4, RXRA, RXRB, RXYLT1, RYK, RYR1, RYR2, S100A1, S100A10, S100A11, S100A13, S100A14, S100A16, S100A2, S100A4, S100B, S100PBP, S1PR1, S1PR2,
S1PR3, S1PR4, S1PR5, SAAL1, SAC3D1, SACK1B, SACK1D, SACK1E, SACK1G, SACK1H, SACM1L, SACS, SAE1, SAFB, SAFB2, SALL1, SALL2, SAMD10, SAMD11, SAMD13, SAMD14, SAMD3, SAMD4A, SAMD4B, SAMD5,
SAMD8, SAMHD1, SAMM50, SAMTOR, SANBR, SAP130, SAP18, SAP30, SAP30-DT, SAP30BP, SAP30L, SAP30L-AS1, SAPCD2, SAR1A, SAR1B, SARAF, SARDH, SARM1, SARNP, SARS1, SARS2, SART1, SASS6, SAT1, SAT1-DT,
SAT2, SATB1, SATB2, SATB2-AS1, SAXO1, SAXO2, SAXO3, SAXO5, SAXO6, SAYSD1, SBDS, SBDSP1, SBF1, SBF2, SBF2-AS1, SBK1, SBK2, SBNO1, SBNO1-AS1, SBNO2, SC5D, SCAANT1, SCAF1, SCAF11, SCAF4,
SCAF8, SCAI, SCAMP1, SCAMP1-AS1, SCAMP2, SCAMP3, SCAMP4, SCAMP5, SCAND1, SCAND3, SCAND3-AS1, SCAP, SCAPER, SCARA3, SCARB1, SCARB2, SCARF1, SCARF2, SCARNA16, SCARNA17, SCARNA2, SCD, SCD5, SCFD1, SCFD2,
SCG3, SCGB2B2, SCIN, SCIRT, SCLT1, SCLY, SCMH1, SCMH1-DT, SCML1, SCML2, SCN1B, SCN3B, SCN4A, SCN4B, SCN5A, SCN8A, SCN9A, SCNN1A, SCO1, SCO2, SCOC, SCP2, SCPEP1, SCRIB, SCRN2,
SCRN3, SCUBE1, SCUBE1-AS1, SCUBE2, SCUBE3, SCYL1, SCYL2, SCYL3, SDAD1, SDAD1P1, SDC1, SDC2, SDC4, SDCBP, SDCBP2, SDCBP2-AS1, SDCCAG8, SDE2, SDF2, SDF2L1, SDF4, SDHA, SDHAF1, SDHAF2, SDHAF3,
SDHAF4, SDHAP1, SDHAP2, SDHAP3, SDHAP4, SDHB, SDHC, SDHD, SDK1, SDK2, SDR39U1, SDR42E1, SDSL, SEC11A, SEC11C, SEC13, SEC14L1, SEC14L2, SEC14L5, SEC1P, SEC22A, SEC22B, SEC22C, SEC23A, SEC23A-AS1,
SEC23B, SEC23IP, SEC24A, SEC24B, SEC24B-AS1, SEC24C, SEC24D, SEC31A, SEC61A1, SEC61A2, SEC61B, SEC61G, SEC61G-DT, SEC62, SEC63, SECISBP2, SECISBP2L, SECTM1, SEH1L, SEL1L, SEL1L2, SELENBP1, SELENOF, SELENOH, SELENOI,
SELENOK, SELENOM, SELENON, SELENOO, SELENOOLP, SELENOS, SELENOW, SEM1, SEMA3B, SEMA3C, SEMA3F, SEMA3G, SEMA4A, SEMA4B, SEMA4C, SEMA4D, SEMA4F, SEMA5B, SEMA6A, SEMA6A-AS2, SEMA6C, SEMA6D, SEMA7A, SENP1, SENP2,
SENP3, SENP5, SENP6, SENP7, SENP8, SEPHS1, SEPSECS, SEPTIN1, SEPTIN10, SEPTIN11, SEPTIN2, SEPTIN3, SEPTIN4, SEPTIN5, SEPTIN6, SEPTIN7, SEPTIN7-DT, SEPTIN7P13, SEPTIN7P2, SEPTIN7P9, SEPTIN8, SEPTIN9, SEPTIN9-DT, SERAC1, SERBP1,
SERF2, SERGEF, SERHL, SERHL2, SERINC1, SERINC2, SERINC3, SERINC4, SERINC5, SERP1, SERP2, SERPINB1, SERPINB6, SERPINB8, SERPINE1, SERPINE2, SERPING1, SERPINH1, SERPINI1, SERTAD1, SERTAD2, SERTAD3, SERTAD3-AS1, SERTAD4, SERTM1,
SESN1, SESN2, SESN3, SESTD1, SET, SETBP1, SETBP1-DT, SETD1A, SETD1B, SETD2, SETD3, SETD4, SETD5, SETD6, SETD9, SETDB1, SETDB2, SETMAR, SETX, SEZ6L, SEZ6L2, SF1, SF3A1, SF3A2, SF3A3,
SF3B1, SF3B2, SF3B3, SF3B4, SF3B5, SF3B6, SFI1, SFMBT1, SFMBT2, SFN, SFPQ, SFR1, SFRP1, SFRP4, SFRP5, SFSWAP, SFT2D1, SFT2D2, SFT2D3, SFTPC, SFXN1, SFXN2, SFXN3, SFXN4, SFXN5,
SGCA, SGCE, SGK1, SGK3, SGMS1, SGMS2, SGO1, SGO2, SGPL1, SGPP1, SGPP2, SGSH, SGSM1, SGSM2, SGSM3, SGTA, SGTB, SH2B1, SH2B2, SH2B3, SH2D2A, SH2D3A, SH2D3C, SH2D4A, SH2D5,
SH2D7, SH3BGR, SH3BGRL, SH3BGRL2, SH3BGRL3, SH3BP1, SH3BP2, SH3BP4, SH3BP5, SH3BP5L, SH3D19, SH3GL1, SH3GL2, SH3GL3, SH3GLB1, SH3GLB2, SH3KBP1, SH3PXD2A, SH3PXD2B, SH3RF1, SH3RF2, SH3RF3, SH3YL1, SHANK2, SHARPIN,
SHB, SHBG, SHC1, SHC2, SHC4, SHCBP1, SHD, SHF, SHFL, SHISA2, SHISA4, SHISA5, SHISA7, SHISA8, SHISAL2B, SHKBP1, SHLD1, SHLD2, SHLD3, SHMT1, SHMT2, SHOC2, SHOX2, SHPK, SHPRH,
SHQ1, SHROOM1, SHROOM3, SHTN1, SIAE, SIAH1, SIAH2, SIDT2, SIGIRR, SIGMAR1, SIK2, SIK3, SIKE1, SIL1, SIM1, SIM2, SIN3A, SIN3B, SINHCAF, SIPA1, SIPA1L1, SIPA1L3, SIRAL1, SIRAL2, SIRPA,
SIRT1, SIRT2, SIRT3, SIRT5, SIRT6, SIRT7, SIVA1, SIX1, SIX2, SIX4, SIX5, SKA1, SKA2, SKAP1, SKAP2, SKI, SKIC2, SKIC3, SKIC8, SKIDA1, SKIL, SKOR1, SKP1, SKP2, SLAIN1,
SLAIN2, SLBP, SLC10A3, SLC10A4, SLC10A7, SLC11A2, SLC12A2, SLC12A2-DT, SLC12A4, SLC12A5, SLC12A5-AS1, SLC12A6, SLC12A7, SLC12A9, SLC12A9-AS1, SLC13A4, SLC15A1, SLC15A4, SLC16A1, SLC16A10, SLC16A11, SLC16A12, SLC16A13, SLC16A2, SLC16A3,
SLC16A4, SLC16A5, SLC16A6, SLC16A7, SLC16A8, SLC16A9, SLC17A5, SLC17A7, SLC17A9, SLC18A3, SLC19A1, SLC19A2, SLC1A1, SLC1A2, SLC1A2-AS2, SLC1A3-AS1, SLC1A4, SLC1A5, SLC1A6, SLC1A7, SLC20A1, SLC20A2, SLC22A11, SLC22A15, SLC22A17,
SLC22A23, SLC22A31, SLC22A4, SLC22A5, SLC23A2, SLC24A1, SLC25A1, SLC25A10, SLC25A11, SLC25A13, SLC25A14, SLC25A15, SLC25A16, SLC25A17, SLC25A19, SLC25A20, SLC25A22, SLC25A23, SLC25A24, SLC25A25, SLC25A26, SLC25A27, SLC25A28, SLC25A29, SLC25A3,
SLC25A30, SLC25A32, SLC25A33, SLC25A35, SLC25A36, SLC25A37, SLC25A38, SLC25A39, SLC25A4, SLC25A40, SLC25A42, SLC25A44, SLC25A45, SLC25A46, SLC25A5, SLC25A5-AS1, SLC25A51, SLC25A53, SLC25A6, SLC26A11, SLC26A2, SLC26A5, SLC26A6, SLC27A1, SLC27A2,
SLC27A3, SLC27A4, SLC27A5, SLC27A6, SLC28A2-AS1, SLC29A1, SLC29A2, SLC29A3, SLC29A4, SLC2A1, SLC2A1-DT, SLC2A10, SLC2A11, SLC2A13, SLC2A4, SLC2A4RG, SLC2A6, SLC2A8, SLC30A1, SLC30A10, SLC30A3, SLC30A4, SLC30A5, SLC30A6, SLC30A6-DT,
SLC30A7, SLC30A9, SLC31A1, SLC33A1, SLC33A2, SLC34A3, SLC35A1, SLC35A2, SLC35A3, SLC35A4, SLC35A5, SLC35B1, SLC35B2, SLC35B3, SLC35B4, SLC35C1, SLC35D1, SLC35D2, SLC35D4, SLC35E1, SLC35E2B, SLC35E3, SLC35E4, SLC35F1, SLC35F2,
SLC35F3, SLC35F5, SLC35F6, SLC35G2, SLC35H1, SLC36A1, SLC36A4, SLC37A1, SLC37A2, SLC37A3, SLC37A4, SLC38A1, SLC38A10, SLC38A12, SLC38A2, SLC38A2-AS1, SLC38A4-AS1, SLC38A6, SLC38A7, SLC38A9, SLC39A1, SLC39A10, SLC39A11, SLC39A13, SLC39A14,
SLC39A2, SLC39A3, SLC39A4, SLC39A6, SLC39A7, SLC39A8, SLC39A9, SLC3A2, SLC40A1, SLC41A1, SLC41A2, SLC41A3, SLC41A3-AS1, SLC43A1, SLC43A2, SLC43A3, SLC44A1, SLC44A2, SLC44A3, SLC44A3-AS1, SLC44A4, SLC45A3, SLC45A4, SLC46A1, SLC46A3,
SLC47A1, SLC48A1, SLC49A4, SLC4A1, SLC4A11, SLC4A1AP, SLC4A2, SLC4A3, SLC4A4, SLC4A7, SLC4A8, SLC4A8-AS1, SLC50A1, SLC52A2, SLC5A3, SLC5A4-AS1, SLC5A5, SLC5A6, SLC60A1, SLC60A2, SLC60A2-DT, SLC61A1, SLC66A1, SLC66A2, SLC66A3,
SLC67A1, SLC67A2, SLC68A1, SLC6A1, SLC6A12, SLC6A15, SLC6A17, SLC6A6, SLC6A8, SLC6A9, SLC71A1, SLC71A2, SLC71A3P, SLC75A1, SLC7A1, SLC7A2, SLC7A5P1, SLC7A6, SLC7A6OS, SLC7A8, SLC8A2, SLC8A3, SLC8B1, SLC9A1, SLC9A2,
SLC9A3, SLC9A3-OT1, SLC9A5, SLC9A6, SLC9A7, SLC9A8, SLC9B1, SLC9B2, SLC9D1, SLCO2A1, SLCO3A1, SLCO4A1, SLCO4C1, SLCO5A1, SLCO5A1-AS1, SLF1, SLF2, SLFN11, SLFN12, SLFN13, SLFN5, SLIRP, SLIRP-OT1, SLIT1, SLIT2,
SLIT3, SLK, SLTM, SLU7, SLX4, SLX4IP, SLX9, SMAD2, SMAD3, SMAD4, SMAD5, SMAD6, SMAD7, SMAD9, SMAGP, SMAP1, SMAP2, SMARCA1, SMARCA2, SMARCA4, SMARCA5, SMARCAD1, SMARCAD1-DT, SMARCAL1, SMARCB1,
SMARCC1, SMARCC2, SMARCD1, SMARCD2, SMARCD3, SMARCE1, SMC1A, SMC2, SMC3, SMC4, SMC5, SMC6, SMCHD1, SMCO4, SMCR8, SMDT1, SMG1, SMG1P1, SMG1P3, SMG1P5, SMG5, SMG6, SMG7, SMG7-AS1, SMG8,
SMG9, SMIM1, SMIM10, SMIM10L1, SMIM10L2A, SMIM10L2B, SMIM12, SMIM13, SMIM14, SMIM14-DT, SMIM15, SMIM19, SMIM2-AS1, SMIM20, SMIM24, SMIM26, SMIM29, SMIM29-AS1, SMIM43, SMIM7, SMKR1, SMNDC1, SMO, SMOC1, SMOC2,
SMOX, SMPD1, SMPD2, SMPD3, SMPD4, SMPD4BP, SMPDL3B, SMS, SMTN, SMTNL2, SMU1, SMUG1, SMURF2, SMYD2, SMYD3, SMYD4, SMYD5, SNAI1, SNAI3, SNAI3-AS1, SNAP23, SNAP25, SNAP25-AS1, SNAP29, SNAP47,
SNAP91, SNAPC1, SNAPC2, SNAPC3, SNAPC4, SNAPC5, SNAPIN, SNCA, SNCAIP, SNCB, SNCG, SND1, SNED1, SNF8, SNHG1, SNHG10, SNHG11, SNHG12, SNHG15, SNHG17, SNHG19, SNHG20, SNHG21, SNHG25, SNHG26,
SNHG28, SNHG29, SNHG3, SNHG31, SNHG33, SNHG4, SNHG5, SNHG7, SNHG8, SNIP1, SNN, SNORA10, SNORA13, SNORA14B, SNORA16A, SNORA21, SNORA24, SNORA24B, SNORA26, SNORA48, SNORA50C, SNORA51, SNORA57, SNORA64, SNORA68,
SNORA74D, SNORA78, SNORD101, SNORD104, SNORD105, SNORD110, SNORD118, SNORD12C, SNORD13, SNORD15A, SNORD25, SNORD26, SNORD27, SNORD35B, SNORD3J, SNORD42B, SNORD43, SNORD46, SNORD54, SNORD55, SNORD58B, SNORD59A, SNORD60, SNORD84, SNORD95,
SNRK, SNRNP200, SNRNP25, SNRNP27, SNRNP40, SNRNP48, SNRNP70, SNRPA, SNRPA1, SNRPA1-DT, SNRPB, SNRPB2, SNRPC, SNRPD1, SNRPD2, SNRPD3, SNRPE, SNRPF, SNRPF-DT, SNRPG, SNTA1, SNTB1, SNTB2, SNTG2, SNTG2-AS1
